leukocyte adhesion deficiency 3
Homo sapiens, Rat Genome Database disease ontology annotations

A leukocyte adhesion deficiency that is characterized by a defect in beta integrins 1, 2, and 3; which impairs the integrin activation cascade and has material basis in mutation in FERMT3 gene on chromosome 11q12.

Identifier: DOID:0110912
Synonyms: IADD; integrin activation deficiency disease; LAD1V; LAD1 variant; LAD3; leukocyte adhesion deficiency 1 variant
Parent terms: is a leukocyte adhesion deficiency
Evidence codes: EXP inferred from experiment; IAGP association of genotype and phenotype; ISS sequence or structural similarity

Genes annotated directly (3):
- RASGRP2 (RAS guanyl releasing protein 2): ISS from MouseDO
- ITGB2 (integrin subunit beta 2): IAGP from ClinVar PMID:25741868
- FERMT3 (FERM domain containing kindlin 3): EXP from CTD; IAGP from ClinVar; IAGP from OMIM; 11 more
